microRNA set: positive regulation of MAPK cascade
Species: Mus musculus
Database: miEAA, miRPathDB GO Biological process mature

microRNAs (6):
- mmu-miR-142a-5p
- mmu-miR-466o-5p
- mmu-miR-466b-5p
- mmu-miR-466c-5p
- mmu-miR-33-5p
- mmu-miR-3074-1-3p
